Set: PMC3270058 F9
Species: Homo sapiens
Database: Enrichr library PFOCR Pathways 2023
Study: PMC3270058
Set type: genes read from a pathway figure of a published paper
Resource: https://pfocr.wikipathways.org/

Genes (14):
BANF1, ENO1, ENO1B, HMGB1, HNRNPDL, IMPDH2, L3MBTL2, NAMPT, NASP, PHB1, RRM1, TH, TPRX1, ZNF224
